Gene list: Trichoepithelioma multiple familial 1
Species: Homo sapiens
Database: Enrichr library Rare Diseases GeneRIF ARCHS4 Predictions
Set type: genes associated with a disease
Resource: https://www.ncbi.nlm.nih.gov/gene/about-generif

Genes (200):
UBR4, HIVEP2, MBNL1, JAK1, MARF1, AKAP13, RBL2, BLTP2, GVINP1, SETD1B, OGFRL1, STK4, PPP1R18, AGFG1, SMURF1, SORL1, ARHGEF18, SMAP2, GBP2, DDX17, KDM7A, CREBBP, NR2C2, STAT5B, ATP11B,
IKZF1, TGFB1, STRN, MCL1, GNA13, USP24, PRPF8, IQGAP1, SUPT6H, NOP9, SRRM2, ADCY7, PIK3CD, ISY1-RAB43, N4BP1, DOCK10, TCF20, NIBAN1, WDR82, ARAP1, NBEAL2, ELF4, BACH1, RASSF2, EPG5,
MPRIP, RIPOR2, TMEM127, SMCR8, SSH2, GRK6, AHNAK, ABCC1, WDR1, ASXL1, PHRF1, STK10, TAB2, IL10RA, CNOT1, TRRAP, PARP14, ZNF592, FYB1, RASA3, CDC42SE1, PTAR1, KDM6B, SEC14L1, VPS13D,
IQSEC1, HECA, PTPRJ, CYTH1, FBRS, ATF6, GNAI2, PIK3CA, AKNA, NLRC5, PICALM, XPO6, EP300, SEPTIN9, CHD3, KDM2A, NLRP1, AFF4, BIRC6, ATM, MAML1, NUP98, ARHGEF11, IGF2R, SF1,
PCNX1, SP1, ADGRE5, TEP1, TAGAP, SEC16A, HUWE1, WIPF1, HERC1, STAT6, CBL, SLC9A8, MYH9, NUP153, DENND5A, TRIP12, ETS1, ARHGAP30, ATXN1L, TLR4, TRAPPC10, NDEL1, ATP8B2, DOCK8, RASSF5,
ITPRIP, SLC12A6, TLN1, NCOA1, TRANK1, UPF1, RAB35, FMNL1, CHST11, WNK1, WDR26, PLEKHM2, NOTCH2, MXD1, ADAR, AC013264.1, PIK3R5, VASP, ATXN7L3, TRIM25, ERBIN, KDM3B, RIC1, GRK2, SUN2,
NIN, MACF1, SBNO2, PPP3R1, MYO9B, MED13L, SLC6A6, OSBPL8, KDM5C, KHNYN, GMIP, DOCK11, ARHGEF1, CMTR1, SMCHD1, ARHGEF2, RNF169, RNF213, SBF1, MAP3K3, BAZ2A, TECPR2, PPTC7, EHBP1L1, KAT6A,
ZDHHC18, FLNA, DIAPH1, BRD1, PACS1, SRCAP, MAPKAPK2, DOCK2, TLR8, FOSL2, ELL, UTRN, SMG1, NCF2, PTPRC, MSN, BLTP1, RBM33, ARHGAP45, PBX2, NSD1, ACIN1, KLF13, RAPGEF1, HTT
